# microtubule binding

Organism: Homo sapiens
Source: Harmonizome dataset GO Molecular Function Annotations 2015
Set type: molecular function

Interacting selectively and non-covalently with microtubules, filaments composed of tubulin monomers. (Gene Ontology, GO_0008017)

Genes (175):
APC, APC2, ARHGEF2, ARL3, BCL2L11, BIRC5, CAMSAP1, CAMSAP2, CAMSAP3, CAPN6, CCDC87, CCDC88A, CCSER2, CDK5RAP2, CENPE, CEP290, CEP350, CEP57, CEP57L1, CETN1, CETN2, CGN, CHD4, CHP1, CLASP1,
CLASP2, CLIP1, CLIP2, CLIP3, CRIPT, CRYAB, DCX, DNM2, DST, DYNC1I1, EML1, EML2, FGF13, FMR1, FNTA, GABARAP, GABARAPL1, GABARAPL2, GAPDH, GAS2L3, GLI1, HDAC6, HOOK3, IFT54, JAKMIP1,
JAKMIP2, JAKMIP3, KATNA1, KATNAL1, KATNAL2, KATNB1, KIF11, KIF12, KIF13A, KIF13B, KIF14, KIF15, KIF16B, KIF17, KIF18A, KIF18B, KIF19, KIF1A, KIF1B, KIF1C, KIF20A, KIF20B, KIF21A, KIF21B, KIF22,
KIF23, KIF24, KIF25, KIF26A, KIF26B, KIF27, KIF2A, KIF2B, KIF2C, KIF3A, KIF3B, KIF3C, KIF4A, KIF4B, KIF5A, KIF5B, KIF5C, KIF6, KIF7, KIF9, KIFC1, KIFC2, KIFC3, KLC3, KRIT1,
LRPPRC, MACF1, MAP10, MAP1A, MAP1B, MAP1LC3A, MAP1LC3B, MAP1LC3B2, MAP1LC3C, MAP1S, MAP2, MAP4, MAP6, MAP6D1, MAP7D3, MAPRE1, MAPRE2, MAPRE3, MAPT, MARK4, MAST2, MID1, MID2, MLPH, MTCL1,
MTUS2, NDE1, NDEL1, NDRG1, NEFH, NEFM, NEIL2, NUMA1, NUSAP1, OGG1, PAFAH1B1, PEX14, PLK1, POLB, PRC1, PRNP, PSRC1, RAB11A, RACGAP1, RAE1, RCC2, REEP1, REEP4, RGS14, RP1,
S100A8, S100A9, SBDS, SGIP1, SKA1, SKA2, SNCA, SPAG8, SPAST, STARD9, STIM1, SUN2, SYBU, TPGS1, TPPP, TRIM54, TRPV4, TUBGCP5, TUBGCP6, UXT, VAPA, VAPB, VPS41, WHAMM, ZNF207

Link: http://amigo.geneontology.org/amigo/term/GO:0008017
